GO term: negative regulation of protein ADP-ribosylation
Species: Bos taurus
Database: Gene Ontology annotations
Description: Any process that decreases the frequency, rate or extent of protein ADP-ribosylation. Protein ADP-ribosylation is the transfer, from NAD, of ADP-ribose to protein amino acids.
Identifier: GO:0010836
Synonyms: negative regulation of protein amino acid ADP-ribosylation
Parent terms: is a regulation of protein ADP-ribosylation; is a negative regulation of catalytic activity
Aspect: biological process
Evidence codes: ISS sequence or structural similarity

Genes annotated directly (1):
- BANF1 (barrier to autointegration nuclear assembly factor 1): involved in, ISS
